Organism: Mus musculus
Source: miEAA, GO Annotations indirect mature

microRNAs (8):
- mmu-miR-124-3p
- mmu-miR-146a-5p
- mmu-miR-190a-5p
- mmu-miR-381-3p
- mmu-miR-539-3p
- mmu-miR-669f-3p
- mmu-miR-7b-5p
- mmu-miR-9-5p

microRNA set: penetration of zona pellucida (GO:0007341)
